ADPGK-AS1
Homo sapiens, miEAA, NPInter mature

microRNAs (4):
- hsa-miR-1306-3p
- hsa-miR-152-3p
- hsa-miR-217-5p
- hsa-miR-425-5p
